Organism: Homo sapiens
Source: Enrichr library Rummagene signatures
Set type: gene sets mined from supplementary tables of open-access papers
Resource: https://rummagene.com/

Labelled down (259):
IGFBP7, CHRDL2, POLE4, ANXA8, C1QTNF1, SULT1A2, ATP6V0B, H2AB2, VASN, GPR62, PTCD1, CDCA5, TRMU, SULT1A1, DSG3, ANKHD1, NRM, NME2P1, GPR146, PROCA1, BCLAF3, PLPP3, IL11, TMEM219, GGT1,
SMDT1, TMEM156, NOD1, REXO4, GGTLC1, PIANP, PSD, LDHAL6A, LSM6, ST3GAL3, RHNO1, LYPD3, SLC38A6, PDZD11, ADSS1, COL6A2, AANAT, LYPD1, RNF212B, RAC2, CALY, SLC35G2, TTI1, DHRS11, MRLN,
NME2, TCEAL8, GPX3, GTF2H2C, SGCG, MAML1, CSF2, SOCS1, BLOC1S5, TNFRSF11B, SLC9A3, DAGLB, TFPI2, SLC25A26, VCAM1, NOMO1, COL5A1, RASA4B, CKLF, SNX15, CREG1, AKR1C2, AGTRAP, KLF4, ACKR3,
EDIL3, RTN4RL2, AJM1, PPAN-P2RY11, PTCHD3, FCMR, QRFP, HFE, IL7, TMEM35B, SULT1A4, GGT3P, MBOAT4, TIPE2, DUSP14, AVEN, RDM1, TMEM60, GTF2H2, CYTL1, GGN, EFEMP1, CEMIP, ATRIP, TTLL3,
SLC15A3, OSM, CPT1B, NRSN2, CSF3, SIK1, DUS4L, FUOM, CHURC1-FNTB, TEAD3, SAA2, FADD, SMIM29, ARHGEF10L, ANAPC13, CASTOR1, EGFL8, H2AB3, PILRB, UGT2B15, HAS1, CCDC59, MBP, HIGD1B, CATSPERZ,
TRPA1, SCN1B, VAMP2, FZD1, OR6F1, CHAD, FNTB, PPAN, ARHGAP8, GGT2P, TAPBPL, MED28, HIGD1C, C4B_2, S100A9, TRIM68, IL24, FAM151A, RNF180, LCOR, MOCOS, FAM161B, L1CAM, FIZ1, YPEL3,
GGTLC2, SAA1, ANKRD13B, SEPTIN4, ZP3, PRELID3A, STAMBPL1, NPB, PRR15L, ZKSCAN4, H2AB1, C4B, UGT2B17, NME1-NME2, FBXO2, MPV17L2, LEP, NFKBIE, ATP2B1, PDPN, GGTLC3, PPM1M, C4A, MMP9, AKR1C4,
GSTZ1, TMEM190, HTRA1, SYT5, PHAF1, AMIGO2, PLIN4, KLRK1, CHKB, DNAJB5, TIMM22, HSD17B10, PLPPR2, ARR3, LDHAL6B, COL7A1, LRRC14, PCDHGC3, TNK2, ZKSCAN3, ANXA8L1, GTF2H2C_2, IL6, POMK, CFB,
SPRY2, SMOC1, ZC3H12A, ZNHIT2, SNAP25, UGT2B4, TCL1A, BICDL2, GREM1, CGA, SULT1A3, ASAP3, UGT2B11, POLR2G, NOMO2, NKG7, PDE10A, PTGIR, MDP1, ORMDL3, SRRD, LRIF1, GHRL, CAMK1G, MTCL1,
AKR1C1, KLRC4-KLRK1, CCN2, UGT2B7, PCED1B, NOMO3, TSLIG1, CHAC2, CXCR6, TMEM198, KCNMB3, ANPEP, RASD2, FKBP1B, OR2H2, SLC13A4, SKIC8, FSBP, FLOT2, ARRDC2, UGT2B10, MMP2, AKR1C3, RASA4, SLC30A1,
WDR31, UGT2B28, SLC7A4, ANKHD1-EIF4EBP3, SPATA25, BFSP1, ACAA1, SDHAF1, POLR2H

Gene set: PMC4909989-ncomms11840-s2.xlsx-down-regulate-TEAD4-FL YAP
Study: PMC4909989
